GO term: D-xylose catabolic process
Species: Rattus norvegicus
Database: Gene Ontology annotations
Description: The chemical reactions and pathways resulting in the breakdown of D-xylose, a naturally occurring plant polysaccharide.
Identifier: GO:0042843
Synonyms: D-xylose breakdown; D-xylose catabolism; D-xylose degradation
Parent terms: is a pentose catabolic process; is a D-xylose metabolic process
Aspect: biological process
Evidence codes: IBA biological aspect of ancestor; ISO sequence orthology

Genes annotated directly (1):
- Dhdh (dihydrodiol dehydrogenase): acts upstream of or within, ISO | involved in, IBA
